Compound: PD136837
Species: Homo sapiens
Database: Probes & Drugs

Targets (4):
- EGFR (epidermal growth factor receptor): covalent; biochemical pActivity 8.21
- ERBB2 (erb-b2 receptor tyrosine kinase 2): biochemical pActivity 8.77
- ERBB3 (erb-b2 receptor tyrosine kinase 3): biochemical pActivity 8.77
- ERBB4 (erb-b2 receptor tyrosine kinase 4): biochemical pActivity 8.77
